# fibrochondrogenesis 2

Organism: Danio rerio
Source: Alliance of Genome Resources disease annotations
Evidence codes: IEA electronic annotation

A fibrochondrogenesis that has material basis in homozygous or heterozygous mutation in the COL11A2 gene on chromosome 6p21.3.

Associated genes (1):
- col11a2 (collagen, type XI, alpha 2): implicated via orthology, IEA based on COL11A2 (Hsa)

Identifier: DOID:0080673
Synonyms: FBCG2
Parent terms: is a autosomal dominant disease; is a autosomal recessive disease; is a fibrochondrogenesis
